Gene set: protein localization to plasma membrane
Species: Danio rerio
Database: FishEnrichr library Phenotype GeneRIF
Set type: genes linked to the term through PubMed papers that mention both

Genes (17):
net1, cdh5, stac3, crb3a, per1b, opn4.1, crb2b, wwtr1, crb2a, nr3c1, olfm1a, cc2d2a, 192346, cry1b, rab8a, opn4a, olfm1b
